Organism: Homo sapiens
Source: Enrichr library DisGeNET
Set type: genes associated with a disease
Resource: https://www.disgenet.org

Genes (1086):
IL27RA, VCAM1, ITIH4, MAP2K1, DNAH8, LEPR, AHSG, CSF1R, ANGPTL2, PTOV1, C1QBP, ABCG1, TNFSF4, MIR378A, AR, LYPLA1, SMARCAL1, MT-TL1, GAS6, GHSR, ARG1, OSCP1, TP53COR1, MIR143, F7,
SETD2, FCGR3B, NANOS3, MT2A, SORL1, BRINP1, CX3CL1, ICOS, PLAU, CCR7, CDKN1B, PLIN1, BMP7, SGMS2, ABCB6, COL15A1, PADI4, EGFR, KCNH4, ITGB4, LTA4H, CHIT1, TNFRSF12A, AKR1B1, CCL4L2,
FCGR3A, NR3C1, AHCY, TMED7, MTAP, TP53, HPGDS, MYH9, CALU, CCL25, ITGAV, ADM, APLNR, HDAC5, SCG2, HCAR2, APOM, GSTM2, SERPINB9, HNF1A, ANGPTL4, SYK, CYP2B6, IRF1, TIMP3,
KAT5, GOT2, SLC39A1, HPSE, HMOX1, MIR145, IL6R, CD163, HSPB3, DDR2, MIR302A, MTSS1, ARHGAP24, CD28, TMSB10, MIR152, HAS2, ELN, MBL3P, CD177, DNMT1, IL27, CD34, TRAF3IP2, CAST,
MAP3K10, C3, TBX20, BTF3P11, LTBR, NFAT5, OSBP, HAMP, LRP1, SIRT1-AS, MIR216A, BRCA1, HTN3, DPP4, NDUFA2, LMNB1, SOAT1, FOXO1, PDGFD, TLR9, CTSS, ABO, SELPLG, CRK, APOBR,
S100A1, APOA4, MERTK, BEST1, MICA, VKORC1, KCNA3, LPCAT3, ERCC5, CES3, GPX4, CYP2J2, KCNH8, ERCC2, DCTN4, IDO1, KCTD15, SEMA4D, CCNA2, IL18BP, CYLD, PCSK5, CTSL, KERA, LTB4R2,
IL11, ZMPSTE24, CDC42, ACKR3, SERPINA13P, PGR-AS1, NPPC, THBS4, MPO, TNC, PCOLCE2, BHLHE22, NFKB1, CDKN2B-AS1, AKT1, TGFB1I1, IL33R, DCN, FGG, IL2, GLO1, PTHLH, IL15, ITGAX, LRP6,
PDE5A, RELN, KISS1R, DHCR7, MT-TL2, GPR162, IL7, OSCAR, MMP8, STEAP4, GJA5, USF1, LINC-ROR, F11R, STAT1, GSTM1, EDN1, BCR, HSH2D, TCF7L2, IL1B, CCL18, UCP1, CYP26A1, ZNF148,
CP, NANOS2, GP6, PLA2G4A, ESR2, SORT1, SCD, APOC2, SDC1, CNBP, NOS1AP, P2RY13, PAK1, WRN, IRAK4, TRAF1, IL5, DKK1, VEGFA, APOH, MPG, HP, F2R, ALB, ST14,
NOX4, EHMT1, TMEM18, C20orf181, CAMKK2, MGP, PPIA, NOX5, PPBP, TEK, GSTA4, SSRP1, IFNA13, PTGIR, ID3, APPL1, MYOCD, APOL1, F2, TNFRSF4, PON2, PLA2G2A, CES1, RNF19A, FGF13,
NR5A2, TBXA2R, HMGA1, AGTR2, RB1, POU2F3, ABCG2, IFNG, TOR2A, NR4A1, SLC22A1, ATG16L1, NR0B1, POLDIP2, MIR221, HMGCR, CCN2, NOS3, SAT1, CD40, KMT2B, AIMP2, RAMP1, LOC102724560, ADIPOQ,
LPA, APOA2, HFE, GSTK1, GSR, NISCH, MAP3K5, HDLBP, TIMP1, CYP1A2, TICAM2, MIR126, DAB2IP, NRG1, NME1-NME2, ARHGEF28, ABCA12, TNFSF11, AKT2, MIR30C2, GNB3, IGF2, GCK, APOE, PRKAA1,
ADCY8, IFI27, TM6SF2, S1PR1, HSPA1B, HSPB2, CCR3, ABCG8, CDK5, MMP12, TLR7, SLC26A4, PCSK6, REN, HSPA1A, SOD2, SIRT1, XDH, RGS2, IL9, NTN1, ADAM17, SELP, KHDRBS1, NCF2,
ALOX5AP, IL2RA, NR1H4, PTPN22, MIR24-1, PRH2, NAMPT, BATF3, RARRES2, PAQR7, CDK9, CD46, VLDLR, HAL, CTF1, TNFSF13, PALD1, CD14, STAT6, PTN, IL32, POU2F1, NR4A2, CYP2D6, VEGFD,
SAA@, SLC12A3, ENG, TM7SF2, CD59, CCL19, SERPINE1, ITGB2, GHRL, ACSL1, CASP9, THOP1, MBL2, TET2, MIR127, MMP14, SPP1, GLP1R, MAPK7, MOK, SMAD3, FSHMD1A, PSMA6, CD274, PIK3CD,
CXCL1, HIF1A, FCRL6, AGT, ANXA2, ELK1, PSMC5, IL17A, NPPB, SCARB1, MEF2C, ORAI1, CD74, CRYGD, SLC2A4RG, ECSCR, MIR223, MMP3, COPS5, SLC39A8, NOTCH1, TRAM1, CCL11, GSTO1, HRH2,
ZNRD2, GJA4, MIR21, S100A9, IGF1R, ADRA2B, EEF1A2, XPR1, PLB1, SLC2A9, IRS2, ST3GAL4, LTB, CRP, MIRLET7G, DPP8, GRN, RYR3, LYZ, BMP2, LGALS3, KLF4, IL17F, TNFSF9, JAK2,
KCNE2, MIA3, MAGI2, ELOVL6, DDAH1, NOX1, CR1, RIPK3, SASH1, SEPTIN9, DECR1, ARHGEF26, EPHX2, TREM1, EPHB2, GZMB, ADD1, ABCA4, IRF5, FGA, FURIN, CASP3, RASGRF1, APOA5, MTRR,
FOS, IL17D, DCBLD2, MIR499A, NPY, MIR210, NQO1, GC, ZC4H2, TGFB1, ILK, STS, LDLRAP1, IGFBP7, CXCL8, MIR222, UCP2, TERT, TSLP, ADGRA2, PLA2G7, APOA1, LIPG, MIF, S100A8,
IL37, ANPEP, MAZ, PNP, PTPN1, LPL, ADAMTS5, TIE1, NOS1, LRP5, ATM, NOTCH4, CCR9, FGB, AHR, CYP2C8, PLAT, ROS1, SLC2A6, NR4A3, SLC17A5, SMAD7, ADAMTS3, MT-ND6, LPAL2,
ADAM33, FGF1, PROX1, IL1A, TYMP, MICE, CD36, CCL2, CAT, PTPRF, POSTN, NR3C2, CYP1A1, FADS2, MIR135B, CDKAL1, CYP26B1, NFKB2, PDIA2, KLRC4-KLRK1, TESC, OR10A4, ALOX12, GPR119, SELE,
RELA, TMED7-TICAM2, DGAT1, EGF, CRY1, PLG, AOC3, ARL6IP1, CCR6, H6PD, CD44, CCR2, PVR, CASR, GPER1, SIRT3, CXCL12, DYM, ORMDL3, WDR1, TNFSF10, NES, EVPL, HSPD1, IL17B,
KDR, PCOLCE, PSMD9, CCL4, HBEGF, FBN2, GHRHR, RFX5, P2RY12, CLU, GRAP2, MIR876, PDCD6IP, SQSTM1, CAPN1, LGMN, CXCL16, PRAP1, CCN3, CYP3A4, PRKAA2, MCF2L, SSTR2, OGA, FLT1,
SRI, SLCO6A1, ETS1, IGFBP1, CST3, ALDH2, LCAT, DEFB4B, OLR1, MMRN1, ADIPOR1, ADAM8, CD5L, MPV17, MMP7, MIR224, RENBP, NME2, IL4, LIPE, CCL17, CAPN10, RMC1, ADAMTS7, EPRS1,
FABP4, CXCR2, TRPC6, ENTPD1, MAPK3, KLRK1, SUCNR1, CRISP2, PDGFA, IL10, PTX3, BGN, NOS2, INS, CXCL9, HBP1, GTF3A, FLNA, CXCR6, SLC16A8, NPHS2, CREB3, PRSS55, NFE2L2, TRAF2,
THBS1, CDKN1A, TNFRSF9, MIR33A, APRT, PLA2G1B, CAV1, CIMT, DDR1, ANGPTL3, PTGER3, MIR155, ERCC3, HILPDA, IL1RN, NCEH1, SRY, FGF2, AQP1, SAMD1, DNER, CNR1, TMED1, BCL3, PRKAB1,
AHRR, AIF1, HSPA2, PNPLA2, TNF, PIK3CA, MAPK14, PGF, SLC17A4, RIPK2, SHBG, GSK3B, SOS1, PARP1, APOL6, PECAM1, CXCL13, MIR185, KISS1, ECE1, SMPD1, DPP9, LDLR, AS3MT, TNFSF12,
NLRP3, CCL3, ESR1, ENPP7, MAPK1, F2RL1, TES, COPD, DHX40, KMT2E, HMGB1, TCF21, NPPA, SEMA6A, TNFRSF11A, NRF1, F3, MYD88, KLF2, FN1, CNP, SP6, MLXIPL, PTAFR, PPARGC1A,
GH1, LRP8, NDUFS6, SERPINA1, GJA1, ACAN, GPI, MT-ND5, TBPL2, ADIPOR2, HSPB1, ADAMTS1, INSR, NFE2, APOA1-AS, ROBO3, DUSP1, MTHFR, MMP1, HACD4, IRS1, MDM2, RETNLB, SLIT2, CYP2E1,
ITGA2B, DCTN6, F13A1, NIF3L1, CTSK, ANXA5, SAA1, HSPA14, DAP, FGF23, ADAM10, IKBKB, BSG, SOX18, CASP1, PON3, CTSC, SPZ1, CH25H, CYP7A1, CD68, CX3CR1, PPP3CA, MMP9, CFH,
RHOA, IRGM, HLA-C, PADI1, CYP2C9, CNR2, MT-CO1, MIR34A, BIRC3, HDAC3, F5, ZC3HC1, ATOH1, MMP2, MIR146A, HSP90AA1, UNC5B, SLC16A3, TBXAS1, SREBF2, ALOX5, IGF1, CXCR4, ABCG5, FPR2,
CSF2, VCAN, EBP, SAMD9, ATP7A, SMARCA4, LMNA, IL23R, GCH1, KALRN, SMAD2, TFAM, TAM, ENPP1, CREB1, MMP11, ADAM15, MIR27B, MIR29A, NOXA1, MIR27A, PLA2G6, SLC9A1, MIR497, FRS2,
PPIG, EARS2, PIN1, SKP2, MMP13, CETP, PCSK9, S100A12, CHI3L1, LEP, SOCS3, ADAMTS4, HNF4A, MYLK, MIR519D, MPRIP, PDIK1L, ABR, PROS1, TNFRSF11B, GSTT1, SNTB2, PIK3CG, PTGS2, SOCS1,
PLAAT1, CYBB, CHDH, PTH, VTN, PREP, INPP5D, DNASE1, PAPPA, PPARG, PDE4A, ICAM1, ALOX15, PDZK1, IL6, BLM, TAC1, SRSF2, SERPIND1, TAGLN, DLL4, AHSA1, SLC33A1, LTB4R, PDK4,
MSRA, IRAK1, XBP1, P2RY2, AOC2, MIR19B1, DMD, PLTP, LTA, CYSLTR1, EPHA2, SREBF1, MBTPS1, MT-CO2, PEBP1, VIM, HSPA4, FGFR1, SOD1, ADAM9, RETN, CAPG, TNFSF12-TNFSF13, ITGB3, EGR1,
PPARA, TXN, FMO3, IDH2, AMBP, NT5E, CEL, IRF2BP2, KIT, MIR122, PDE4D, VWF, CCL20, PIK3CB, PTGDS, EDNRA, CD40LG, PRF1, APOB, CAD, ACE, CBS, LCN2, PNPLA3, IL33,
RAG1, CLOCK, GDF15, CYP27A1, HGF, IL25, BMP4, GIP, MIR19A, PLPP3, ITGA7, TP73, DDAH2, SFTPD, NUP62, ZNF202, ANGPT2, HSD11B1, ECE2, GABPA, RCAN1, MFGE8, BCL2, PTGS1, MYC,
AIMP1, TBX18, ALOX15B, FOXP3, BECN1, ADRB2, ACAT1, APOC3, MIR130A, SUCLA2, GPR55, ERCC4, PTK2B, IL20, CDKN2B, APEX1, THM, YWHAZ, FABP5, NR1I2, ATN1, S100B, CREG1, MYDGF, UMOD,
SOST, NCF1, TLR3, UTS2, CCN1, COMP, GCG, HT, TFPI2, P4HB, HGS, KIF6, PYCARD, HDAC9, THBD, KNG1, CYBA, ZGLP1, ZFP36, CARD8, NR6A1, PTGIS, TUFM, RASL11B, CDKN1C,
HRH1, RGS1, EDA, ACE2, CDKN2A, FTO, GAS5, ISG20, IRF6, CSF1, RNR2, GPX1, CCAR2, SNF8, KMT2A, IL18, MT1F, MIR144, PDGFB, CD248, GTF2H1, DEFB4A, PON1, SP1, TSC1,
APOBEC1, HSPG2, NR2F2, LIPA, APP, JPH3, COLEC12, TTR, SPARC, KLF5, PCDH8, PCLAF, MTTP, MIR30C1, TLR4, TLR2, ITGAD, JUP, ITGAM, WNT5A, PAEP, CCL5, HTRA1, SNAI2, LOX,
KMT2D, CCL21, STAT3, HLP, KL, PRNP, MPZL2, CCR5, LDB2, FMOD, KLF15, AGER, SRSF1, CCL4L1, MSTN, AGTR1, FLT4, MAOA, MC4R, VCL, GREM1, ABCA1, MEFV, VPS51, ZNF318,
PARP3, NPC1L1, NOD2, EFNB1, NR1H3, FST, TNFRSF1A, PTGES, CCL23, EEF1B2P2, EBI3, MIR664A, PALLD, SPEG, DAG1, EIF3K, CARHSP1, TRIB3, TRAF6, SCAP, PPARD, MT-CYB, SOAT2, CAMP, IL19,
HS3ST1, GOSR2, TFPI, PLA2G10, RBP4, KLF14, PRKCB, ACTRT1, ANGPT1, IFNA1, HABP2

Set: Arteriosclerosis
